microRNA set: mir-4672
Organism: Homo sapiens
Source: miEAA, miRBase Family precursor

microRNAs (1):
- hsa-mir-4672
